Trim44
Mus musculus, miEAA, miRTarBase mature

microRNAs (18):
mmu-miR-466f-3p, mmu-miR-509-5p, mmu-miR-466i-3p, mmu-miR-467f, mmu-miR-541-5p, mmu-miR-7054-5p, mmu-miR-3071-5p, mmu-miR-669c-3p, mmu-miR-1264-3p, mmu-miR-6999-5p, mmu-miR-7222-3p, mmu-miR-466q, mmu-miR-362-3p, mmu-miR-3110-3p, mmu-miR-30e-5p, mmu-miR-7033-5p, mmu-miR-665-3p, mmu-miR-329-3p
